GO term: nuclear retinoid X receptor binding
Species: Bos taurus
Database: Gene Ontology annotations
Description: Binding to a nuclear retinoid X receptor.
Identifier: GO:0046965
Synonyms: RXR binding
Parent terms: is a nuclear retinoic acid receptor binding
Aspect: molecular function
Evidence codes: IBA biological aspect of ancestor; IEA electronic annotation; ISS sequence or structural similarity

Genes annotated directly (5):
- NR1H4 (nuclear receptor subfamily 1 group H member 4): enables, IEA
- NR1H3 (nuclear receptor subfamily 1 group H member 3): enables, ISS
- TACC1 (transforming acidic coiled-coil containing protein 1): enables, IEA
- RARG (retinoic acid receptor gamma): enables, IEA
- NRIP1 (nuclear receptor interacting protein 1): enables, IBA; IEA
